Organism: Homo sapiens
Source: DSigDB
Evidence: PubChem bioassay activity

Targets (5):
- POLH (DNA polymerase eta): Potency 25.1189 uM
- POLI (DNA polymerase iota): Potency 44.6684 uM
- POLK (DNA polymerase kappa): Potency 50.1187 uM
- PTBP1 (polypyrimidine tract binding protein 1)
- PTGER2 (prostaglandin E receptor 2)

Compound: prostaglandin B1
